Organism: Homo sapiens
Source: Enrichr
Each entry lists genes annotated to a Gene Ontology molecular function.

ACD, ERCC4, MCRS1, PINX1, POT1, TEN1, TNKS (Telomerase Inhibitor Activity (GO:0010521))
AKR1C3, DHRS11, HSD17B1, HSD17B3, SRD5A2 (17-Beta-Hydroxysteroid Dehydrogenase (NADP+) Activity (GO:0072582))
ERO1A, ERO1B, GFER, P4HB, QSOX1, QSOX2 (Thiol Oxidase Activity (GO:0016972))
PRDX1, PRDX2, PRDX3, PRDX4, PRDX5 (Thioredoxin Peroxidase Activity (GO:0008379))
PRDX1, PRDX2, PRDX3, PRDX4, PRDX5 (Thioredoxin-dependent Peroxiredoxin Activity (GO:0140824))
PRSS50, PSMB5, PSMB6, PSMB7, TASP1 (Threonine-type Endopeptidase Activity (GO:0004298))
ALDH2, CES1, CES2, CES3, CES4A, CES5A, OVCA2, TNFAIP6 (Carboxylesterase Activity (GO:0106435))
EPHA7, HMCN2, L1CAM, MYOT, PTK7, ROBO1, ROBO2 (Axon Guidance Receptor Activity (GO:0008046))
ACVR1, ACVRL1, BMPR1A, BMPR1B, TGFBR1 (Transforming Growth Factor Beta Receptor Activity, Type I (GO:0005025))
GPLD1, NAPEPLD, PLD1, PLD2, PLD6, SACK1B (D-type Glycerophospholipase Activity (GO:0004630))
ACLY, CLYBL, CS, HMGCS1, HMGCS2 (Acyltransferase Activity, Acyl Groups Converted Into Alkyl on Transfer (GO:0046912))
UNC5A, UNC5B, UNC5C, UNC5CL, UNC5D (Netrin Receptor Activity (GO:0005042))
A2M, ADAM17, MMP8, TMC8, TNFRSF1A, TNFRSF1B, TRAF2 (Tumor Necrosis Factor Binding (GO:0043120))
DHX37, ISG20, PRKDC, RRP9, SNU13, TBL3, UTP25, XRCC5 (U3 snoRNA Binding (GO:0034511))
DDX39B, GEMIN5, PRPF31, PRPF4, SART3, SNU13 (U4 snRNA Binding (GO:0030621))
CITED1, CITED2, MED1, PPARG, PROX1, RXRA (LBD Domain Binding (GO:0050693))
ABCA1, ABCA7, ABCB1, ABCB4, ABCG1 (Phosphatidylcholine Floppase Activity (GO:0090554))
GRIA1, GRIA2, GRIA3, GRIA4, GRID1, GRID2 (AMPA Glutamate Receptor Activity (GO:0004971))
MSH2, MSH3, PCNA, PMS2, XPC (DNA Insertion or Deletion Binding (GO:0032135))
DKC1, POLQ, PTGES3, TEP1, TERF1, TERF2, TERT (RNA-directed DNA Polymerase Activity (GO:0003964))
FURIN, HAP1, NGFR, NTRK1, NTRK2, NTRK3, PCSK6, SORT1 (Neurotrophin Binding (GO:0043121))
SENP1, SENP2, SENP5, SENP6, SENP7 (Ubiquitin-like Protein-Specific Endopeptidase Activity (GO:0070137))
BARD1, BRCA1, CCDC38, DNAJC2, RNF169, TP53BP1, UIMC1, USP15 (Ubiquitin-modified Histone Reader Activity (GO:0061649))
BIN1, CRB2, GAPDH, NLRP7, PRNP, SORL1 (Aspartic-type Endopeptidase Inhibitor Activity (GO:0019828))
AOC1, AOC2, AOC3, MAOA, MAOB, PNPO, RNLS, VCAM1 (Oxidoreductase Activity, Acting on the CH-NH2 Group of Donors, Oxygen as Acceptor (GO:0016641))
B3GALNT1, B3GALT1, B3GALT2, B3GALT4, B3GALT5 (N-acetyl-beta-D-glucosaminide Beta-(1,3)-Galactosyltransferase Activity (GO:0008499))
MMACHC, MTRR, STEAP1, STEAP2, STEAP3, STEAP4 (Oxidoreductase Activity, Acting on Metal Ions, NAD or NADP as Acceptor (GO:0016723))
GBA3, GLB1, GLB1L, GLB1L2, GLB1L3 (Beta-galactosidase Activity (GO:0004565))
SLC1A1, SLC1A2, SLC1A3, SLC1A6, SLC1A7 (High-affinity L-glutamate Transmembrane Transporter Activity (GO:0005314))
ACSBG1, ACSBG2, ACSF3, ACSL4, SLC27A2, SLC27A3, SLC27A5 (Very Long-Chain Fatty acid-CoA Ligase Activity (GO:0031957))
CACNA1C, CACNA1D, CACNA1G, CACNA2D1, CACNB2 (Voltage-gated Calcium Channel Activity Involved in Cardiac Muscle Cell Action Potential (GO:0086007))
SLC13A2, SLC13A3, SLC13A5, SLC16A1, SLC25A10 (Succinate Transmembrane Transporter Activity (GO:0015141))
SLC30A1, SLC30A2, SLC30A5, SLC30A6, SLC30A8 (Zinc:proton Antiporter Activity (GO:0140826))
CILP, CILP2, ENPP1, ENPP5, NUDT12, NUDT13, NUDT17, NUDT6 (Dinucleotide Phosphatase Activity (GO:0004551))
BLM, POT1, RAD51AP1, RECQL4, WRN (D-loop DNA Binding (GO:0062037))
HAND2, HMGA1, HMGA2, KMT2A, LIN54, MAPT, MEF2C (Minor Groove of Adenine-Thymine-Rich DNA Binding (GO:0003680))
MSH6, PHF1, PHF19, PWWP2A, SGF29, ZMYND11 (Histone H3K36me3 Reader Activity (GO:0140003))
GFRA1, GFRA2, GFRA3, GFRA4, GFRAL (Glial Cell-Derived Neurotrophic Factor Receptor Activity (GO:0016167))
HDAC1, HDAC2, HDAC3, HDAC8, SIRT1 (Histone Decrotonylase Activity (GO:0160009))
ACER1, ACER2, ACER3, ASAH1, ASAH2, NAAA (N-acylsphingosine Amidohydrolase Activity (GO:0017040))

Collection: GO Molecular Function 2026
